Organism: Homo sapiens
Source: Harmonizome dataset HMDB Metabolites of Enzymes
Set type: metabolite
Association: protein-metabolite associations by manual literature curation
Measurement: association by literature curation

Genes (77):
ATP8A2 ATP11B PLD3 PLSCR1 PLA2G12B PLA2G4A PLA2G2F PITPNM1 PLA2G4C PLD2 PLTP PLA2G4D PLA2G2D PLSCR3 PCYT1A ARFGAP1 PITPNB PLA2G15 ATP8B3 LYPLA1 BDH1 PLD6 PITPNA LYPLA2 PLA2G3
ATP11C SGMS1 APOA5 PLD4 PEBP1 ATP8B1 ATP10D PLA2G2E ABCB4 CHKA PLSCR2 SGMS2 ATP8A1 PLSCR4 SCGB1A1 PLA2G6 LPCAT3 PLA2G4F CHPT1 ATP11A ATP9A PLD1 PLCD3 CLC ATP10A
ATP10B PNPLA6 PLA2G10 PLA2G2C ATP8B4 PLA2G1B PCTP PCYT1B PITPNM2 LCAT CEPT1 PLA2G2A PLA2G5 PEMT PLA2G12A PEBP4 MOGAT2 PLA2G4E PITPNM3 LPCAT1 PLSCR5 ATP8B2 LPCAT2 PLA2G4B LRAT
PTDSS1 PLB1

Set: PC(14:1(9Z)/18:2(9Z,12Z))
Link: http://www.hmdb.ca/metabolites/HMDB07907
